Organism: Homo sapiens
Source: Alliance of Genome Resources disease annotations
Evidence codes: IAGP association of genotype and phenotype

Associated genes (1):
- BLOC1S5 (biogenesis of lysosomal organelles complex 1 subunit 5): implicated, IAGP

Disease: Hermansky-Pudlak syndrome 11
A Hermansky-Pudlak syndrome characterized by mild oculocutaneous albinism in association with a moderate bleeding diathesis that has material basis in homozygous mutation in the BLOC1S5 gene on chromosome 6p24.
Identifier: DOID:0061301
Synonyms: HPS11
Parent terms: is a Hermansky-Pudlak syndrome
